# resistance to chemicals: normal (tunicamycin)

Organism: Nakaseomyces glabratus CBS 138
Source: Candida Genome Database phenotype annotations

Genes whose perturbation gives this phenotype (1):
- HAC1 (transcription factor HAC1): null, haploid, classical genetics PMID:23382685

Parent terms: is a resistance to chemicals: normal
